# HAND1

Organism: Mus musculus
Source: Enrichr library JASPAR PWM Mouse 2025
Set type: genes with a predicted binding motif of a transcription factor near the promoter
Resource: https://jaspar.elixir.no/

Genes (2499):
2900026A02Rik, 4833439L19Rik, 4933427D14Rik, 6430548M08Rik, A4galt, Aars1, Abca12, Abcb11, Abcb6, Abcc3, Abcg8, Abhd14a, Abhd14b, Abhd15, Abhd6, Ablim1, Ablim2, Acaa2, Acacb, Acad10, Acad8, Acadvl, Acbd4, Accs, Acin1,
Acly, Aco2, Acot1, Acot11, Acot8, Acoxl, Acp2, Acp4, Acp7, Acsf2, Acsl5, Acss1, Actc1, Actl9, Actn3, Actn4, Actr1b, Actrt2, Adad2, Adam8, Adamts4, Adamtsl3, Adat3, Adcy10, Adcy8,
Adcy9, Adgra1, Adgrb1, Adgrl1, Adi1, Adig, Adra2c, Adrm1, Adsl, Adss2, Afap1l2, Afg1l, Afg2a, Afmid, Aga, Agbl1, Ago1, Ago3, Agpat1, Agpat2, Agxt, Ahdc1, Ahnak, Ahnak2, Aif1,
Aipl1, Ak1, Ak7, Akap7, Akr1d1, AKR7L, Akt1, Alas1, Aldh3a1, Aldh3b1, Aldh3b2, Aldh9a1, Aldoc, Alkbh2, Alox8, ALPP, Alyref, Amh, Anapc15, Ang, Angptl2, Ankar, Ankhd1, Ankmy1, Ankrd24,
Ankrd27, Ankrd29, Ankrd33, Ankrd34b, Ankrd34c, Ankrd39, Ankrd40cl, Ankrd44, Ankrd50, Ankzf1, Anln, Ano10, Ano8, Antxrl, Anxa4, Anxa6, Anxa7, Anxa9, Aoc1, Ap1s1, Ap3d1, Ap3m1, Ap4b1, Apba2, Apbb2,
Aph1b, Apoa4, Apobec2, Apoc3, Apoe, Apol7a, App, Aqp2, Aqp6, Arf5, Arfgap1, Arfgap3, Arfgef2, Arhgap12, Arhgap17, Arhgap45, Arhgap9, Arhgef1, Arhgef16, Arhgef25, Arid4a, Arid5a, Arl3, Arl6ip4, Armc3,
Armc8, Armh3, ARPIN-AP3S2, Arr3, Art5, Artn, Arv1, Asb10, Ascl5, Asf1b, Asphd1, Atad2, Atat1, Atf3, Atg10, Atg16l2, Atg4a, Atg9a, Atoh1, Atoh7, Atp13a5, Atp1a3, Atp1a4, Atp6v0b, Atp6v1g1,
Atp7b, Atpaf2, Rad54l, Atxn7l3, Avl9, Axl, Azin2, B3galnt1, B3galt1, B3gnt6, B3gnt7, B3gnt8, Bank1, Baz2a, Bcam, Bcan, Bcap31, Bcar1, Bcat1, Bckdk, Bcl11a, Bcl11b, Bcl7c, Bdkrb1, Begain,
Bend2, Best1, Best3, Bex2, Bex3, Bfsp2, Bhlha9, Bhlhe22, Bid, Birc7, Bmal2, Bmerb1, Bnip3, Bpifa1, Bpifb3, Brd1, Brd2, Brip1, Brwd3, Bsn, Btaf1, Btbd10, Btbd16, Btbd19, BUB1B-PAK6,
Bud23, Bzw2, C1d, C1qa, C1qtnf5, C1qtnf6, C1ra, C1rl, C1s1, C2cd2, C3, C4a, C5ar2, Ca12, Ca4, Ca9, Cables2, Cacna1b, Cacna2d4, Cacnb3, Cacng8, Cacybp, Cadm3, Cadps2, Calm2,
Calml4, Calr, Camk1, Camk2a, Camkv, Capn11, Capn5, Capn6, Card9, Carhsp1, Carmil2, Cars1, Cartpt, Casr, Catsper2, Catsperg2, Cav2, Cbarp, Cbl, Cbr4, Cc2d2b, Ccdc117, Ccdc136, Ccdc179, Ccdc186,
Ccdc187, Ccdc188, Ccdc194, Ccdc198, Ccdc24, Ccdc40, Ccdc51, Ccdc88b, Cckar, Cckbr, Ccl17, CCL21, CCL23, Ccl27a, Ccl8, Ccn2, Ccn4, Ccn5, Ccnd3, Ccndbp1, Ccr1, Cd163, Cd164l2, Cd19, Cd1d1,
Cd200r1, Cd209a, Cd247, Cd276, Cd300c, Cd300e, Cd300ld, Cd300lf, Cd4, Cd6, Cd81, Cdc20b, Cdc27, Cdc34, Cdc42ep2, Cdc42ep5, Cdc50b, Cdc5l, Cdcp2, Cdh17, Cdh4, Cdip1, Cdk19, Cdk5rap3, Cdk6,
Cdk7, Cdk9, Cdkl5, Cdkn2d, Cdpf1, Cdr2, Cdt1, Cdv3, Cdx2, CEACAM21, Cela3a, Celsr1, Cemip, Cenph, Cenpl, Cenpw, Cep120, Cep128, Cep170, Cep290, Cep41, Cep43, Cep55, Cers1, Ces1g,
CES2, CES3, Ces4a, Cfap206, Cfb, CFC1B, Cfdp1, Cgn, Cgnl1, Chaf1b, Champ1, Chchd10, Chchd4, Chd3, Chd8, CHD9NB, Chkb, Chmp7, Chpf2, Chrac1, Chrdl2, CHRFAM7A, Chrm1, Chrna3, Chrna4,
Chrne, Chst1, Chst10, Chst13, Chst14, Chst15, Chst8, Chtf18, Chtop, Ciart, Cib1, Cib4, Cidea, Cimap1c, Cimap2, Cimip2b, Cip2a, Cisd3, CIST1, Clasrp, Clba1, Clcnka, Cldn19, CLDN34, Cldn9,
Clec14a, Clec2d, Clec2l, Clec3a, CLEC4C, Clec4e, Clec4f, Clec4g, Clic5, Clmn, Clmp, Clpsl2, Clptm1, Clstn3, Cltb, CMTM2, Cmya5, Cnbp, Cnih2, Cnih4, Cnksr1, Cnnm2, Cnot1, Coasy, Cog7,
Col14a1, Col18a1, Col26a1, Col6a3, Col8a2, Colec11, Commd3, Commd4, Commd9, Copa, Copb2, Coprs, Cops7a, Corin, Cox19, Cox5b, Cox6b1, Cox6b2, Cox7a2, Coxfa4l2, Cpeb1, CPHXL, Cplane2, Cpne2, Cpox,
Cpq, Cpt1b, Cpt1c, Cptp, Cpxm1, Cpz, Cracr2b, Creb3l2, Creb3l4, Crnn, Crocc, Crtac1, Crtap, Cryba1, Crybb1, Crybb3, Cryzl1, Csf1, Csf2ra, Csf2rb, Csf3, Csf3r, Csnk1d, Cspg4, Csrnp2,
Csrp1, Cst7, Csta1, Cstb, CTAG1B, Ctbp2, Ctdnep1, Ctdspl, Ctnnbl1, Ctrl, Ctsd, Ctsg, Ctsz, Cttn, Cux1, Cwc22, Cxcl10, Cxcl14, Cxcl16, Cxcl3, Cxcl5, Cxcr1, Cyb5rl, Cyp19a1, Ahrr,
Cyp26b1, CYP2A7, CYP2J2, CYP3A5, Cyp4b1, Cyp4f18, CYP4F2, CYP4F8, Cyren, Cysrt1, Cytl1, Dab2ip, Daglb, Dapl1, Dars2, Dazap1, Dbn1, Dbndd1, Dcaf11, Dcaf15, Dclk3, Dclre1b, Dcn, Dcph1, Dcstamp,
Dctn2, Dcun1d3, Ddx10, Ddx20, Ddx27, Ddx56, Decr2, Dedd, Defa6, DEFB105B, DEFB119, DEFB132, Defb36, Dennd2c, Dennd3, Depp1, Dera, Dgcr2, Dhrs1, Dicer1, Dido1, Dip2a, Dipk1c, Disc1, Dixdc1,
Dleu7, Dlgap3, Dmap1, Dmtf1, Dnaaf5, Dnaja2, Dnaja4, Dnajb14, Dnajc1, Dnajc14, Dnajc22, Dnajc3, Dnase1l2, Dnmt3b, Dnpep, Dock6, Dock9, Dok3, Dop1b, Dpep2, Dpep3, Dph2, Dpy19l3, Dpy19l4, Drp2,
Dpysl3, Dpysl4, Drc10, Drc12, Drd4, Dsc3, Dse, Dsg1a, Dsn1, Dtd1, Dtymk, Dus2, Dusp12, Dusp13b, Dusp2, Dusp21, Dvl1, Dvl3, Dync1li1, DYNLT1, Dynlt3, Dynlt4, Dyrk3, Dzank1, Dzip1,
Dzip1l, Dzip3, Ear3, Ecel1, Eci2, Ecscr, Eddm13, Eddm3b, Edn3, Ednra, Eef1b2, Eef1g, Eef2k, Efcab14, Efemp2, Efnb3, Egfl7, Egfr, Lbp, Ei24, Eid2b, Eif1ax, Eif2a, Eif2ak4, Eif3a,
Eif4a3, Eif4e3, Eif5, EIF5AL1, Elfn2, Elmod3, Elp3, Elp5, Emc9, Emg1, Emid1, Eml3, Emp2, Enc1, Endou, Eng, Enkd1, Enpp1, Epb41l4a, Ephb2, Epx, Erc2, Ercc2, Erfl, Erh,
Erich1, Erich4, Erich6b, ERVFRD-1, Espnl, Esrra, Esx1, Etv2, Etv3, Evl, Ewsr1, Exo5, Exoc2, Exoc3l, Exoc3l2, Exosc7, F13a1, F2rl2, Faap100, Faap20, Fadd, Fads6, Fam110a, Fam110d, Fam111a,
Fam114a2, Fam120a, Fam131a, Fam131c, Fam151a, Fam162b, Fam169a, Fam178b, Fam184a, Fam187a, Fam217b, Fam219b, Fam234a, FAM236B, FAM25G, Fam3a, FAM90A19, FAM9B, Fancm, Fasn, Fat2, Fat4, Fau, Fbf1, Fbp1,
Fbxl15, Fbxl2, Fbxl22, Fbxl8, Fbxo2, Fbxo31, Fbxo4, Fbxo41, Fbxo44, Fbxw20, Fbxw9, Fcamr, Fcer1g, Fcgrt, Fcho1, Fdx1, Fem1c, Fermt1, Fev, Ffar1, Fgd6, Fgf11, Fgf14, Fgf16, Fgf17,
Fgf23, Fgg, Fhl2, Fkbp10, Fkbp6, Fkbpl, Flii, Flna, Folr2, Foxi3, Foxk2, Foxn1, Foxo3, Foxr2, Fpgs, Fpr2, Fra10ac1, Frem3, Frmd4b, Frrs1l, Frs2, Fsaf1, Fstl1, Ftmt, Fto,
Fut4, Fut9, Fuz, Fxn, Fxyd1, Fxyd3, Fzd9, Gaa, Gabarap, Gabarapl2, Gak, Gal3st1, Gal3st3, Gal3st4, Gale, Galnt18, Galnt3, Galntl5, Gan, Gapdh, Gast, Gbp4, Gbp6, Gcdh, Gcgr,
Gchfr, Gclc, Gdap1l1, Rgs16, Gdf10, Gdf2, Gdf5, Gdnf, Gdpd5, Gdpgp1, Gemin5, Gfi1, Gfm1, Gfra1, Gfra4, Gfus, Ggh, Ggt6, GGTLC1, Ghrhr, Gimap5, Gins2, Gipc3, Gkn1, Gli1,
Glipr2, Glod4, Glp1r, Glrx5, Gls2, Glyat, Glyctk, Gmeb1, Gmnn, Gmppa, Gnai3, Gnas, Gnat1, Gng8, Gnmt, Gnpat, Gnpnat1, Golga7b, Golph3, Golt1a, Gorasp1, Got1l1, Gp1bb, Gp9, Gpatch1,
Gpc1, Gpn2, Gpr146, Gpr149, Gpr15, Gpr151, Gpr179, Gpr27, Gpr3, Gpr39, Gpr50, Gpr61, Gprasp3, Gprc5b, Gprc5c, Gprin1, Gpsm3, Gpx3, Gpx4, Gramd1a, Gramd2a, Gramd4, Grb7, Grhpr, Grid1,
Grifin, Grin2c, Grm2, Grwd1, Gsdmc, Gspt1, Gstm1, Gstm4, Gstp1, Gstt4, Gsx2, Gtf2e1, Gtf2h4, Gtf2ird1, Gtpbp6, Gtse1, Gucd1, Gucy1a1, Gzmb, Gzmm, H1f7, H2ab2, H2al3, H2bc13, H3-4,
H4C15, Haao, Hadh, Haghl, Hamp, Hapln3, Hars1, Havcr1, Hax1, HBA2, Hbegf, Hbq1a, HCAR3, Hcrtr1, Hdac10, Hdac11, Hdac3, Hdac6, Heca, Hecw2, Helz2, Hemk2, Herc3, Hes3, Hes6,
Hexd, Hfm1, Hgsnat, Hhatl, Hid1, Hipk1, Hivep2, Hmces, Hnf1a, Hnf1b, Hoga1, Homer2, Homer3, Hoxb13, Hoxc10, Hoxc4, Hoxc5, Hoxc8, Hps4, Hpx, Hrc, Hrnr, Hs1bp3, Hs3st5, Hsd11b1,
Hsd11b2, Hsd17b1, Hsd17b3, Hsd3b1, Hsd3b7, Hsf4, Hsp90aa1, Hspa12b, Hspa13, Hspa1b, Hspb8, Htr1b, Htr1f, Htra3, Hycc1, Hykk, Iars1, Ice1, Idh2, Idua, Ifit1bl2, Ifit3, Ifna7, Ifnl2, Igfbp5,
Igflr1, Iglon5, Igsf21, Igsf6, Ikbke, Ikbkg, Ikzf4, Il11, Il11ra1, Il12b, Il12rb1, Il17b, Il20, Il27, Il36b, Il6ra, Il9r, Ilrun, Inafm2, Inf2, Inhca, Inmt, Inpp5a, Inpp5e, INS,
Insig1, Insl3, Insr, Insrr, Insyn1, Ints2, Ip6k2, Ip6k3, Ipcef1, Iqank1, Iqcc, Irf4, Irf7, Irgm1, Irs4, Irx2, Isca1, Isg15, ISOC2, Isyna1, Itga2, Itgae, Itgb4, Itpkc, Itpr1,
Itpripl1, Izumo1r, Izumo4, Jazf1, Jmjd8, Jmy, Jup, Kank1, Kantr, Kat2a, Kat7, Kcna2, Kcna7, Kcnc1, Kcnc3, Kcnd1, Kcne2, Kcne5, Kcng2, Kcnh8, Kcnk4, Kcnk5, Kcnmb3, Kcnn4, Kcnq2,
Kctd10, Kctd11, Kctd14, Kctd17, Kctd2, Kctd7, Kdm1a, Kdm4b, Kdm5b, Kdm6a, Kdsr, KIAA0040, KIAA0930, KIAA1755, Kif18a, Kif1b, Kif20b, Kif23, Kif26b, Kif3a, Kif3c, Kiss1, Kiss1r, Klc3, Klf10,
Klf3, Klhdc2, Klhdc3, Klhdc7a, Klhl15, Klhl18, Klhl21, Klhl26, Klhl3, Klhl36, Klk1, Klk11, Klk6, Klk8, Klk9, Klrb1, Klrc1, Mafa, Kmt2a, Kmt2d, Kmt2b, Kndc1, Kng1, Kpna2, Kpna6, Krt17,
Krt18, Krt19, Krt24, Krt26, Krt27, Krt36, Krt5, KRT6C, Krt78, Krt8, Krt80, Krt84, Krt9, KRTAP10-11, KRTAP13-3, Krtap15-1, KRTAP4-12, KRTAP4-3, KRTAP4-5, KRTAP5-11, Krtap5-2, Lag3, Lage3, Lama4, Laptm5,
Layn, Lbx2, Lcmt1, Lcn2, Ldaf1, Ldb2, Ldb3, Ldhb, Ldhd, Ldlr, Ldlrad2, Ldlrad4, Ldlrap1, Ldoc1, Lefty1, Leng9, Lgmn, Lhfpl3, Lhfpl6, Lhfpl7, Lhx3, Lhx5, Liat1, Lifr, LILRB5,
Lim2, Lin7b, Lingo1, Llgl1, Lman1l, Lman2, Lman2l, Lmf2, Lmnb2, Lmx1b, Lnx1, LOC107987479, LOC112694756, Lrfn5, Lrg1, Lrif1, Lrig1, Lrit2, Lrp2, Lrp3, Lrrc10, Lrrc27, Lrrc32, Lrrc34, LRRC37A2,
Lrrc4, Lrrc45, Lrrc7, Lrrc71, Lrrc75b, Lrrc8e, Lrrk1, Lsg1, Lsm11, Lsm12, Lsm14a, Lsm2, Lsm4, Ltbp3, LTO1, Lum, Luzp2, Ly6d, Ly6g5b, Ly6g6c, Ly6k, LY6S, LY75-CD302, Lypd2, Lypd3,
Lypd5, Lypd8, Lyrm1, Lyrm4, Lzts1, Mab21l4, Madcam1, Madd, Mafk, Magea10, Mageb6-ps, Magix, Man1b1, Man2a1, Maob, Map2k2, Map3k11, Map4k2, Mapk1ip1l, Mapk4, Mapk8ip1, Mapk9, Mapkapk2, Mapre2, Marf1,
Mark2, Mars2, Marveld1, Masp1, Masp2, Mast2, Mat1a, Matcap2, Matk, Matn3, Mb21d2, Mc1r, Mccc2, Mcfd2, Mcm10, Mcm7, Mcub, Mdk, Med11, Med12, Med12l, Med28, Med4, Mef2d, Meiosin,
Metrnl, Mettl15, Mettl8, Mfap1a, Mfap3, Mfge8, Mfsd6, Mgat4a, Mgat4b, Micall2, Micos10, Mid1ip1, Midn, Mien1, Mier3, Mif4gd, Mindy1, Mindy4, Mipep, Mki67, Mkrn2, Mkrn3, Mlf2, Mlph, Mmab,
Mmd2, Mmel1, Mmgt1, Mmp16, Mmp17, Mmp24, Mmp28, Mmrn2, Mogat2, Mogs, MORC2, Morc4, Morf4l1, Morn4, Mospd3, Mpc1, Mpg, Mphosph10, Mpig6b, Mplkip, Mpp2, Mpv17l2, Mpz, Mpzl1, Mras,
Mrc2, Mrgbp, Mrgprx1, Mrm3, Mroh5, Mroh6, Mrpl1, Mrpl16, Mrpl18, Mrpl20, Mrpl23, Mrpl30, Mrpl34, Mrpl37, Mrpl41, Mrpl46, Mrpl48, Mrpl49, Mrpl51, Mrps11, Mrps24, Mrps34, Mrps6, Msantd5, Msgn1,
Msl3, Msln, Msmo1, Msra, Msx2, Mtarc1, Mtarc2, Mterf1a, Mtfp1, Mtmr10, Mtmr9, Mtnr1b, Mtr, Muc5b, Mvb12a, Mvd, Mx1, Mxd4, Mxra8, Mybbp1a, Mybpc2, Mybph, Mycbp2, Mycn, Myh1,
Myh3, Myh7, Myl3, Myl4, Myl9, Mymk, Myo18a, Myo19, Nmi, Myo1f, Myo3a, Myo7b, Myorg, Nacad, Nadk2, Nags, Nanos1, Nanos3, Napsa, Nars1, Nat14, Nat8, Naxe, Nbeal2, Ncam2,
Ncapd2, Ncapg, Nceh1, Ncmap, Ncoa3, Ncstn, Ndst2, Ndufa2, Ndufa3, Ndufaf1, Ndufb11, Ndufb7, Ndufc2, Ndufs1, Ndufs5, Ndufs8, Necab2, Nedd9, Nek1, Nell2, Nenf, Neurl2, Nexn, Nfam1, Nfatc4,
Nfkbia, Nfkbil1, Nfya, Nfyb, Nhlh1, Nhlrc1, Nhlrc4, Nhsl3, Nid2, Nkain3, Nkapl, Nkg7, Nkpd1, Nkx2-2, Nkx2-3, Nlrc3, Nlrp4e, Nlrp9b, Nmnat3, Nmral1, Nmrk2, Nnt, Nob1, Noct, Nol11,
Nol6, Nol9, Nop9, Notch3, Npepl1, Npff, Nppc, Npr2, Nprl2, Nprl3, NPY4R2, Nr0b2, Nr1h2, Nr1h3, Nr2c1, Nr2e1, Nrarp, Nrm, Nrn1, Nrxn2, Nsmce3, Ntf5, Ntn4, Ntng2, Ntrk1,
Nubp2, Nucb1, Nudt15, Nudt17, Nudt18, Nudt19, Nudt5, Nudt6, Numb, Numbl, Nupr2, Nvl, Nxph2, Nxph3, Nyap1, Oard1, Oas1b, Oas3, Obp2b, Obscn, Ogfod3, Olfm2, Oprl1, OR10K1, Or10x1,
Or11h4, Or13j1, OR14A2, OR14C36, OR1F1, OR2A1, Or2ag2, OR2AJ1, OR2AK2, Or2d2, Or3a1, OR4A16, Or4b1, Or4c12, Or4c15, Or4e1, Or4l1, OR4X2, Or51f2, Or51s1, OR51V1, Or52n4, Or56a3, OR56B4, Or5an1,
Or5b3, OR5M1, OR5P2, Or6y1, OR7A17, OR7E24, OR7G1, OR7G3, Or8b12, OR8G5, OR8H3, Orc3, Orm2, Osbpl5, Osr1, Ovol2, Ovol3, Oxct2a, Oxr1, Oxt, P2ry4, P3h4, P4ha1, Pa2g4, Pabpc4l,
Pabpn1l, Pacs2, Pacsin2, Padi1, Padi3, Padi6, Pagr1a, Palm3, Pam16, Panx3, Pag1, Pard3, Pard6g, Parl, Parp10, Parp14, Parp3, Pax4, Paxip1, Pbld1, Pbx2, Pcdhb5, Pcgf1, Pck1, Pcmtd1,
Pcnx3, Pcp2, Pcsk1n, Pcsk4, Pctp, Pcyox1, Pdcl2, Pdcl3, Pde4a, Pde7b, Pdgfa, Pdgfrb, Pdhx, Pdia3, Pdlim2, Pdlim4, Pdxk, Pdyn, Pdzd2, Pea15a, Peak1, Pecr, Peds1, Pet100, Pex13,
Pfkm, Pgam2, Pgam5, Pgbd1, Pgc, Pgpep1, Phb2, Phc2, Phf11, Phf5a, Phkg2, Phyhd1, Pi4ka, Pianp, Pias4, Pick1, Pidd1, Pigh, Pign, Pigq, Pigu, Pigw, Pip4k2b, Pip5kl1, Pitx3,
Piwil2, Pkd1l2, Pkmyt1, Pkn1, Pkn3, Pkp3, Pla2g12a, Pla2g15, Pla2g2a, Pla2g2e, Pla2g3, Plagl2, Plau, Plbd2, Plcb3, Plcd3, Plch2, Plcxd2, Plcxd3, Plec, Plekhb1, Plekhf2, Plekhg2, Plekhg3, Plekhg4,
Plekhg6, Plekhm2, Plekho2, Plet1, Plin4, Plk3, Plk4, Pllp, Plod1, Plscr1, Plxdc2, Plxnb3, Plxnd1, Pnck, Pnkd, Pnldc1, Pnma2, Pnma5, PNMA6F, Pnpla1, Pnpla6, Pofut1, Pola1, Pola2, Pole3,
Polr1b, Polr1d, Polr2c, Polr2i, Polr2l, Polr3f, Pomc, Pomgnt2, Postn, Potefam1, Pou2af3, Pou4f2, Pou5f1, Ppic, Ppip5k1, Ppm1n, Ppp1r11, Ppp1r14c, Ppp1r15a, Ppp1r18, Ppp1r1a, Ppp1r1c, Ppp1r26, PPP1R2B, Ppp1r3b,
Ppp1r3d, Ppp1r9b, Ppp2r2a, Ppp2r3a, Ppp2r5b, Ppp2r5d, Ppp3ca, Ppp4r3c1, Ppy, Prag1, PRAMEF7, Prelid1, Prickle3, Prkag1, Prkar1b, Prkcq, Prkcsh, Prkd2, Rax, Prl, Prlhr, Prnp, Prom1, Prom2, Prpf31,
Prpf38b, Prpf6, Prph2, Prr14l, PRR23B, Prr33, Prr35, Prr5, Prrg3, Prrt2, Prrx2, Prss2, Prss22, Prss56, Cap1, Prune1, Prx, Psat1, Psca, Psma4, Psma7, Psmb2, Psmb9, Psmc4, Psme2,
Psmg1, Ptafr, Ptbp2, Ptf1a, Ptges, Ptges2, Pgf, Pth1r, Ptov1, Ptp4a1, Ptpmt1, Ptpn1, Ptpn6, Ptpra, Ptpre, Ptprn, Ptpru, Ptrh1, Pttg1, Pum1, Pum3, Pus10, Pvalb, PWWP4, Pxdc1,
Pycr1, Pycr3, Pygb, Pygm, Pyy, Qprt, Qtgal, Rab11fip5, Rab12, Rab17, Rab18, Rab33b, Rab35, Rab39a, Rab3b, Rab3il1, Rab40c, Rab43, Rab4b, Rabep2, Rabepk, Rabgef1, Rabggtb, Rac2, Rad17,
Raet1e, Rai1, Rai14, Ralb, Ralgps1, Ramac, Ramp1, Ramp2, Ranbp10, Ranbp6, Raph1, Rapsn, Rarres2, Rars1, Rars2, Rasa3, Rasgef1c, Rasgrp1, Rassf1, Rassf10, Rassf3, Rassf8, Rbbp7, Rbfa, Rbm34,
Rbm7, Rbm8a, Rbmx, Rbp3, Rbpj, Rbpms, Rbsn, Rbx1, Rcbtb2, Rcc1, Rcor2, Rdh11, Rdh16, Recql5, REG1B, Rell2, Rem1, Renbp, Resp18, Retn, Retsat, Rex1bd, Rexo2, Rffl, Rftn1,
Rgl3, Rgs11, Rgs7bp, Rgs9bp, Rhbdd3, Rhbdl1, Rhbdl2, Rhbdl3, Rhod, Rhof, Rhoh, Ric8a, Rims4, Rin1, Ripk4, Ripor1, Rlbp1, Rlf, Rln3, Rmdn3, Rmnd1, Rnase1, Rnase12, Rnase13, Rnaseh1,
Rnaseh2a, RNASET2, Rnd3, Rnf103, Rnf111, Rnf169, Rnf180, Rnf186, Rnf19a, Rnf207, Rnf208, Rnf222, Rnf223, Rnf25, Rnf26, Rnf31, Snurf, Rnf7, Rogdi, Rom1, Ropn1, Rora, Rpain, Rpap3, Rpl11,
Rpl13a, Rpl29, Rpl3, Rpl34, Rpl37a, Rplp2, Rpp25l, Rpp30, Rprml, Rps14, Rps17, Rps6kb2, Rpusd1, Rrad, Rras, Rreb1, Rrp1b, Rsad1, Rsph10b, Rtkn2, Rtl8c, Rtn4, Rwdd1, Rxylt1, Ryr1,
Ryr2, S100a4, S100a9, S100b, Saa4, Sack1a, Sack1b, Sack1h, Sall3, Samd14, Samd4, Sap18, Sap30l, Sapcd1, Sarm1, Saxo4, Sbds, Sbf1, Sbk2, Sbspon, Scaf1, Scamp5, Scara5, Scarf1, Scd1,
Scgb1a1, SCGB1D1, Scgb3a1, Scn1b, Scn3b, Scnn1a, Scnn1g, Sco2, Scrn1, Scx, Sdc1, Sdccag8, Sdf2l1, Sec14l2, Sec14l3, Sec22c, Sectm1b, Selenbp1, Selenop, Selenov, Sema3g, SERHL2, Serp1, SERPINA1, Serpina10,
Serpina1f, SERPINA3, Serpina9, SERPINB3, Serpinb6a, Serpinb9, Serpine3, Serpinf1, Serpinf2, Serping1, Sesn2, Setd1b, SETSIP, Sez6l, Sez6l2, Sfr1, Sfrp2, Sfrp5, Sfswap, SFTPA2, Sfxn2, Sgca, Sgcb, SGO2, Sgsh,
Sh2b1, Sh2d3c, Sh3bgrl, Sh3bgrl3, Sh3d19, Sh3pxd2b, Sh3tc1, Shb, Shcbp1, Shf, Shisa8, SIAH1, Sidt2, Siglece, Sipa1, Siral2, Sirpb1a, Sirt6, Sirt7, Siva1, Skap2, Slamf8, Slc10a4, Slc12a7, Slc13a1,
Slc16a1, Slc16a13, Slc16a7, Slc18a2, Slc18a3, Slc19a1, Slc19a2, Slc1a7, Slc22a1, Slc22a17, Slc22a4, Slc22a5, Slc22a7, Slc23a1, Slc23a3, Slc25a15, Slc25a22, Slc25a23, Slc25a39, Slc25a42, Slc25a5, Slc26a11, Slc26a9, Slc27a3, Slc27a4,
Slc27a5, Slc29a2, Slc29a3, Slc29a4, Slc2a1, Slc2a5, Slc30a10, Slc34a1, Slc34a3, Slc35b4, Slc35c1, Slc35e4, Slc38a1, Slc38a10, Slc38a3, Slc38a7, Slc39a4, Slc3a1, Slc44a4, Slc45a2, Slc49a4, SLC52A1, Rft1, Slc5a11, Slc5a3,
Slc5a9, SLC60A2, Slc66a1, Slc6a19, Slc6a20b, Slc6a5, Slc6a6, Slc7a7, Slc8b1, Slc9b1, SLCO1A2, SLCO1B1, SLFN11, SLFN12L, Slitrk5, Slpi, Smad2, Smagp, Smg8, Smim1, Smim20, Smim29, Smim44, Smim8, Smpd1,
Smpd3, Smu1, Smyd2, Smyd3, Snai3, Snap29, Snapc2, Snapin, Snrpb, Snrpd2, Snrpd3, Snta1, Sntb1, Snx22, Snx6, Snx8, Soat2, Socs4, Sohlh1, Sorcs2, Sorcs3, Sox17, Sox8, Spaca7, Spag4,
Spag9, Spam1, Spast, Spata2l, SPATA31F1, Spats2, Spc25, Spcs3, Spef1, Spem1, Spem3, Sphk2, SPIN2B, Spindoc, Spint4, Spmip7, Spmip9, Spns1, Spon2, Spop, Sppl2c, Sprn, Spry2, Spryd3, Sqstm1,
Src, Srd5a1, Srd5a3, Srl, Srp9, Srsf7, Srsf9, Ssc5d, Ssr2, SSX4B, ST20-MTHFS, St3gal1, St6galnac2, St6galnac3, Stac3, Stambp, Stard13, Steap4, Stip1, Stk11ip, Stk32c, Stk33, Stk36, Stk39, Stkld1,
Stradb, Sult2a1, Sumo2, Suox, Surf6, Susd2, Susd5, Susd6, Sv2b, Svbp, Svip, Swt1, Sybu, Sycn, Sycp2, Sycp3, Syndig1l, Syngr2, Syt13, Syt17, Syt2, Syt5, Syt6, Tab2, Tac4,
Taf12, Taf7l, Taf8, Taf9, Tafa4, Tafa5, Tagln3, Taok1, Taok2, Tapbp, Tars1, TAS2R10, TAS2R14, Tasor2, Tbata, Tbc1d10c, Tbc1d14, Tbc1d16, Tbcb, Tbce, Tbl2, Tbx15, Tbx2, Tbx4, Tbx5,
Tbxa2r, Tcaf1, Tcaf2, Tceal6, Tcf20, Tcl1, TCL1B, Tcn2, Tcp1, TCP10L, Tcp11l2, Tead2, Teddm1a, Tef, Tekt1, Telo2, Tex13b, Tex19.1, Tex29, Tex30, Tex47, Tex52, Tex54, Tff1, Tfg,
Tfpt, Th, Themis2, Thpo, Thsd7a, Thyn1, Timm13, Timm17a, Timm44, Timm50, Timp4, Tinagl1, Tiprl, Tirap, Tjap1, Tk2, Tlcd3a, Tlcd5, Tldc2, Tle7, Tll1, Tln1, Tma7, Tmc3, Tmc4,
Tmc6, Tmc8, Tmco1, Tmed1, Tmed9, Tmem102, Tmem11, Tmem114, Tmem119, Tmem127, Tmem147, Tmem150b, Tmem151a, Tmem165, Tmem169, Tmem175, Tmem179, Tmem184a, Tmem184c, Tmem190, Tmem219, Tmem37, Tmem43, Tmem50b, Tmem63c,
Tmem72, Tmem86b, Tmem88, Tmem89, Tmem91, Tmem92, Tmem95, Tmprss2, Tmprss4, Tmprss9, Tmsb10, Tmt1a, Tmt1b, Tmtc3, Tmub1, Tnfaip2, Tnfaip8, TNFRSF10D, Tnfrsf12a, Tnfrsf13c, Tnfrsf14, Tnfrsf17, Tnfrsf1b, Tnfrsf25, Tnfrsf8,
Tnfsf11, Tnfsf12, Tnfsf13, Tnip1, Tnip2, Tnnc1, Tnnc2, Tnnt3, Tns3, Tob2, Tom1l2, Tonsl, Top1, Topaz1, Tor1aip1, Tor3a, Tox3, Tox4, Tpd52l1, TPD52L3, Tpm4, Tppp3, Trabd2b, Tradd, Traf3ip3,
Traf5, Trappc14, Trerf1, Trex1, Trh, TRIM22, Trim36, Trim43b, Trim5, Trim54, TRIM6-TRIM34, Triobp, Trmt44, Troap, Trp53bp1, Trp53inp1, Trpc4ap, Trpm4, Trpm6, Trpm7, Tsen15, Tsen34, Tshr, Tspan1, Tspan14,
Tspan15, Tspan18, Tspan32, Tspoap1, Tssk2, Ttc13, Ttc16, Ttc21a, Ttc23l, Ttc34, Ttc38, Ttc9c, Ttll11, Ttll2, TUBA3C, Tubal3, Tubb4a, Tubb6, Tubgcp2, Tubgcp4, Tulp3, Tusc2, Tvp23a, Twf2, Txlna,
Txndc17, Tyms, Ube2b, Ube2d1, Ube2m, Ube2z, Ube3b, Ubl4a, Ublcp1, Ubtfl1, Ubxn6, Ucma, Uevld, Ugp2, Ugt1a6a, Ugt1a7c, Umodl1, Unc13d, Unc5cl, Unc93a, Upk3bl, Uqcr11, Urgcp, Uroc1, Urod,
Usb1, Usf3, Usp12, Usp15, Usp20, Usp22, Usp25, Usp3, Usp33, Usp40, Usp46, Usp48, Usp53, Usp54, UTP14C, Uxt, Vangl2, Vax1, Vcf2, Vdac1, Veph1, Vezt, Vgf, Vipr2, Vmo1,
VN1R4, VN1R5, Vpreb1a, Vps4a, Vps51, Vps53, Vps9d1, Vsig2, Vsx2, Wbp2nl, Wdr12, Wdr47, Wdr6, Wdr73, Wdr88, Wfdc8, Wfikkn2, Wfs1, Wipi1, Wiz, Wnk2, Wnt10a, Wwp1, Xab2, Xiap,
Xirp1, Xkr4, Xkr8, Xylt2, Ybx3, Ydjc, Yipf5, Yju2, Yju2b, Ypel3, Ythdf1, Ywhaz, Zap70, Zbed3, Zbed4, Zbtb21, Zbtb22, Zbtb34, Zbtb38, Zbtb44, Zbtb7a, Zbtb9, Zcchc10, Zcchc2, Zdhhc24,
Zdhhc3, Zfp128, Zfp212, Zfp260, Zfp28, Zfp280c, Zfp3, Zfp30, Zfp319, Zfp354c, Zfp385c, Zfp428, Zfp511, Zfp513, Zfp593, Zfp628, Zfp64, Zfp687, Zfp775, Zfp82, Zfta, Zfyve1, Zmiz2, Zmym5, ZNF233,
ZNF248, ZNF274, ZNF34, ZNF429, ZNF438, ZNF44, ZNF454, ZNF561, ZNF570, ZNF593OS, ZNF724, ZNF747, ZNF780A, ZNF845, ZNF892, Znhit1, Zpbp, Zranb1, Zscan20, Zscan26, Zswim3, Zup1, Zyg11b
